# ELK3 (ETS transcription factor ELK3) (part 1 of 3)

Organism: Homo sapiens
Source: TFLink, small- and large-scale evidence

Targets (8448):
LRRC20, CREG1, PTPN12, PSMD14, SLC41A3, SDCBP2, JRK, BTBD10, FGFR2, STRA6, OGFR, SELL, RBL2, HSPD1, ZNF708, BPHL, PROS1, SLC26A4, SLC45A4, DPM3, SLC35C1, E4F1, BLVRA, JAG1, PSMB7,
SLC1A1, SMARCC2, RTN3, BBC3, IFITM2, LAIR2, RCE1, SERTAD1, MRPL24, VPS53, RPL19, DYNC1I2, APOLD1, SELENOS, PPHLN1, VAV2, SAXO6, LAMTOR2, FDXR, CTSE, NLRC5, MRPL17, XIAP, PSMB6, TMEM102,
SEC14L3, LCE4A, NRXN3, SIPA1L3, ZBTB40, MICU2, RAPSN, TBCK, NAA50, ST7, PIK3CA, ARPP19, ASAP3, FBXO9, SBNO2, CARD8, TPRKB, RPL14, SLC12A4, EXOSC9, GATB, IGF2BP2, SMPD1, BCAS3, ANGEL1,
ABCG1, SPSB1, POLA2, VPS13C, CCNYL1, MBD5, ITGA11, PIERCE2, CCNB2, LRRC46, SLC2A12, SBK3, KLC1, RDH14, TRAPPC6A, PLEKHG1, RAD51AP2, HDAC10, ODC1, HNRNPC, TMEM147, NOP10, IFT22, MYO1G, SDF4,
CDC20B, FOLH1, KCNN3, ASGR1, BMX, CCDC88A, HDAC7, TTC39C, COA5, SLC25A22, PRR11, FAM168B, G3BP2, UCK1, PPP3CA, FAM149B1, SERPINI1, SYNC, TRMT44, UBE3B, BRF2, ACOX1, UBXN2B, GPX2, SLC51A,
AP2A2, C17orf75, UBE2M, UNC50, YIPF5, ZKSCAN8, TMEM59, GNPTG, TMEM258, MRPS9, EXOSC4, ZNF185, NCAPD3, TPR, IGF1R, ZNF267, MCM3AP, HARS1, CCN1, FXN, KDM1B, PPEF1, PDXK, U2AF2, TPCN1,
STEAP3, C1orf159, MCMDC2, SLC3A2, TBCA, PRORP, SMIM43, NKX3-1, KALRN, LRP2, YES1, GABPA, NDUFA10, CHD1, GCNT1, BORCS8, CLIP3, CEP164, MSRB1, SLC30A1, CYB561A3, EXOSC10, MYH10, PPM1F, LUC7L,
ZNF189, PAM, NQO2, SPNS2, HMGB1, HDAC6, PROSER2, ZMYM4, ZNF121, TRPC4AP, TMEM181, MAP3K2, C9orf72, RNF126, GREB1L, POC5, INVS, RTCA, MRPS16, PTPA, AK7, ZNF329, PLRG1, KDM2A, ARID5B,
NBPF11, DHX36, HNRNPA0, MICU1, PRPF19, ATP5MC2, RHOF, SMDT1, RAD23B, MSANTD1, NFE2L2, XKR6, GRIPAP1, EEF1G, KRI1, ARHGEF1, RTN4, NID2, POC1B, ZNF687, C14orf119, FGF8, METTL26, DRC4, MGA,
ZNF697, AGFG1, GADD45G, NADSYN1, NCAPG, CTU2, SRSF2, CLEC3B, SLC1A5, ZNF45, BRCA2, DBX1, LRRC27, SPTAN1, UBP1, HTATSF1, SEC23IP, POLR3GL, SEC24A, GCC1, SYS1, NOL6, EFCAB7, UPF3B, CHMP5,
ANP32E, STIP1, MAP3K1, P2RX5, RAB5IF, RBM19, NAGA, UBR1, SMAD2, YAE1, NTMT1, ITGA3, RHOD, RFC1, TBX18, TNRC6C, TBKBP1, CBX8, TP53RK, CREBBP, ZSCAN30, FBXL5, DCTN5, RPL26L1, ODF2,
INPPL1, DPH5, OARD1, AMIGO2, DMAC2, SERPING1, DEPTOR, GDE1, ZNF644, PSMC3, ODAD3, TRABD2A, KITLG, XRCC4, STRADB, ITLN1, UTP15, UTP11, LONP1, CARS2, PUF60, EML3, NDUFS5, PLPP6, ZNF579,
ZNF91, SLC29A1, ANKRA2, ZFYVE16, FAM204A, TMEM198, MLLT1, POLR2H, SPCS3, TASOR, ZNF550, MTFR1L, CABCOCO1, MRPS22, ZNF570, SCML4, TRPM8, CRYAB, EIF6, ECE2, PPP2R5E, JMJD1C, POLR2B, GSPT1, TCTN2,
FADD, CCND2, HCFC2, BAX, ATRIP, TMEM35B, EPM2A, UFL1, MED10, MPPE1, CMTR1, TRNAU1AP, LMTK2, MAPDA, STRADA, MTA3, UBXN2A, NADK2, LIMD1, TRIM52, SRBD1, DZIP3, TMEM161B, PRR30, PRICKLE2,
SASS6, PRKAB1, PROCA1, MOXD1, MRPL50, LTBP1, NUCKS1, CHFR, PLD2, KBTBD6, HGS, ASIC3, CYP2S1, IPCEF1, KAT2B, ANKZF1, ARHGDIA, MAP3K5, RPIA, PURB, PRKCSH, MT2A, TSPAN1, RBBP4, BLOC1S3,
TPK1, HSPE1, PIPOX, PARP12, PGK1, EYA3, LARS2, ADAMTS9, ZNF280C, FBXW2, WBP1, LYNX1, DBT, CTU1, RAP2A, COXFA4, RHOBTB1, ZEB2, SLC35A4, KRTAP8-1, RELL2, TM4SF1, SNRPD2, TIMM10, DAP3,
HES2, TUBA1A, SLC25A18, HSF1, ARHGAP17, KLHL3, SPRYD3, SRRT, ENPP1, GUCY1A1, EVI5L, TRIL, ZNF567, PIK3CB, SRP54, ZFAND6, ZBTB45, ZNF512B, EBNA1BP2, TXLNB, PIGO, CD300LG, MICB, SPRED2, MTIF2,
SLC6A6, ARFGAP3, UBN2, GART, SRGAP2C, MYLIP, ALDOA, IARS1, VPS26A, TRPC7, FA2H, MAGI1, TRAPPC2L, ARL9, GABBR1, SELENOM, VSIG10, EVA1C, MAP4K2, P2RY6, WDR75, FBXL13, C9orf40, RMDN2, RPRD1B,
EHHADH, FASTKD5, TUBB3, CEACAM7, KCNK6, ABCC3, TADA1, CEP192, YLPM1, STARD3NL, SLU7, CSTF1, PALM2AKAP2, COL20A1, ACOT9, CHAMP1, DDX17, MTM1, CEP152, TACSTD2, TTLL12, ZC3H14, CHLSN, STIM2, TAF6L,
GCC2, SSU72, PPFIA3, TBC1D29P, POLR3C, IL1RAPL2, PLCD4, EIF3A, ACAT2, NUDC, S100PBP, TIGD1, NFX1, C1RL, SELENOI, BAZ1B, NR4A1, RECQL, ZC2HC1C, NAA30, PER1, TCERG1, DENND2B, MVB12A, TRAPPC6B,
TSSC4, AAMDC, HSPE1-MOB4, TOM1L2, NOXA1, SPOPL, PYGB, HSBP1, EVA1B, MRPS5, OBSL1, GUCY2D, WDR45B, ALKBH7, GINS3, UBR4, ZNF501, GINM1, CDC42BPA, GSN, TMEM250, SCO2, PLEK2, SLIRP, SEPTIN5,
RUVBL1, TMC6, MPP1, FAM111B, NR1I2, WASHC3, PLEKHB2, TTYH2, BFAR, GPC1, STXBP5L, ELMO3, MLIP, PI4KB, HIPK1, YBX3, DIP2A, ITK, TXNDC15, EXOC7, ZMAT5, TRMT1L, FIS1, MANBAL, CWC25,
MAPK1, NXPE3, BMERB1, CYP11B2, PDE4D, GVQW3, ITM2C, NAV1, TNK1, PDAP1, ALYREF, PBXIP1, ARHGAP22, OPA3, HNRNPD, ACTN1, FNTA, NSDHL, RAB27A, ZNF213, TMEM186, SNX11, ALG12, INTS14, MFGE8,
PSORS1C2, ZNF420, RNF20, PMM1, BCAS2, MAGIX, COXFA4L3, GGA1, PDE7B, UBXN11, ECEL1, RSL24D1, XPOT, VPS52, MIA3, CFAP20, TSEN15, CLPP, DGKZ, CCT5, CLK2, MCM5, TGOLN2, UQCR10, EFNA2,
MAP3K13, DCAF7, RPS6KB1, WDR90, NEURL2, CAPN15, BACH2, EXOC2, MBD2, NUP35, C14orf132, GARIN5A, TK2, SEC23A, CIT, RBBP8, MRPL42, RPS27, TMEM39B, IDI1, CARINH, TIMELESS, ATPAF2, CNTN2, CT62,
ANAPC15, KANK2, SHKBP1, EHMT2, SLC16A5, KIAA1755, PPIB, LAS1L, PGS1, DET1, MDM4, LARP1, PECR, TRMT13, CHERP, MRPL21, CEP89, MLLT6, STK36, GARS1, ELP6, UBIAD1, BRMS1L, SF3B1, ACTR8,
GPR107, ALKBH2, SMARCAD1, ELAVL2, CDK7, RBM48, DNAJB12, EVL, MCRIP2, ZNF785, CFAP276, GCA, ZMYND12, DERL2, GFOD2, WASHC4, ATP5PO, TIGD7, NFYC, HSPA1B, RRN3, LRRC37B, ARL5B, ARHGEF19, C2CD5,
ZNF608, FEZF1, SYCE3, PPP1R11, EXOC3L2, LDAF1, TSTD1, AKAP8L, PMEPA1, SPATA4, ZFP28, FGF5, ORC1, SLC71A3P, ZNF653, NKTR, SLC35A3, RNF185, PPP1R7, TLX1, ESF1, CUL7, TNS1, NAE1, ZNF284,
CTPS1, INHBA, GAD1, INTS11, KRTAP16-1, KRT7, SP110, PCYT1A, TTC16, C8orf58, SNAI2, MTCL1, DHX32, DRG1, LIMK2, FOXL1, MTUS1, MSL3, EXOSC1, SPMIP6, PCDHGA3, ELOVL5, WARS1, ERF, ZBTB16,
SEZ6L2, SMARCD1, FCHSD2, PXDC1, ZNF674, EFCAB6, CORO7-PAM16, TMED4, COG6, TSLIG3A, PWWP3A, CPNE1, OFD1, SUPT7L, CCNE1, ZBTB5, LMBR1, L3MBTL4, AK2, DRAM1, UPP1, STIM1, ADAMTS7, RYR3, RPS21,
PAQR8, NASP, LIMS2, ACTR3, RUFY2, APLP1, METAP2, STARD4, PCDHGB7, CAPN3, BMP4, ZNF511, USP4, IFT27, DYSF, CPEB4, ATP2A3, HINT3, ZNF277, SLC26A6, ARL8A, RNF166, NRDC, HS1BP3, FUBP1,
TMTC4, TAPBP, TAF8, GLIPR1L1, SLC37A3, COQ8B, C4orf46, TBP, MUS81, ANKRD40, STARD5, FAM156A, TNPO3, TMEM143, ZWILCH, CEP20, SS18L1, NDFIP1, ARRDC2, MMP7, AGO4, PRDM10, CHCHD10, LMBRD2, SMIM9,
ADCY2, PRRC2A, ARPC5, GFM1, RNASET2, NKIRAS2, NUTM1, RACK1, MMP14, FRMD4A, FOSB, BLCAP, HES1, MGAT1, AGO1, ATG4B, PRKAG2, ABHD13, MYLK, SLC22A14, RDH11, ENTR1, SYNGR4, CNPPD1, LRP3,
USP16, ZNF264, SEMA6D, GPN1, KCNH5, ITPR3, CEP95, PLTP, ARL14EP, KLHL20, UMOD, BMI1, CHCHD5, TIMM50, ALDH6A1, TNFSF9, RBM28, FAM193B, TRIM39, BLOC1S5-TXNDC5, NUP54, GABPB1, ZNF17, SAXO2, RCC2,
ZSCAN21, TPRN, SCFD2, DAPK1, MTHFD1, ZNF281, RPN2, ZNF776, RRM2B, COPZ2, DFFA, DBNL, ELP2, SLC30A5, VPS13B, PSMD6, RPF1, CKS2, GCFC2, MME, PFDN6, STAB2, ATP5F1B, DDX41, TYW2,
ZSCAN2, TRMO, SESN2, CYP3A7, ATM, CD40, HSP90AB1, NOL3, DPYSL3, PCED1A, TSSK6, ASF1B, DPH2, FANCD2OS, ZNF740, SLX4, XPO1, RNMT, PLXNB1, COG4, MATN2, COA1, SLBP, ZNF396, TNFSF11,
SLC35B3, MGAT2, HYCC1, NDUFAF8, USPL1, NSA2, LYRM7, GMIP, MED8, ARHGEF10, RGL2, GTF3A, ART5, RBIS, RASSF4, ZSCAN16, PTMA, NDUFA11, DDX24, ATP9B, SDHAF3, PDGFRB, GABRA2, LIG1, KLK11,
F2RL3, MID2, PATL2, NEIL1, PAQR4, EEF1E1-BLOC1S5, PPP1R15B, EDEM3, IFT81, SLC19A1, CCDC9, CNOT3, FBXO16, RPS6, SUGT1, TRIM41, DOK3, ADAMTSL5, ENGASE, FAM174B, CUL2, ZNF77, ZNF200, E2F1, LITAF,
UXT, IRF9, DLL4, SH2D2A, SGSM2, UGGT2, METTL9, TMEM131, SLC19A2, TOP3B, CENPQ, SKAP2, CYB5R1, MSANTD2, PPP1R3D, CAPG, TXNDC5, HEATR5B, EBF1, ZNF587B, ERG28, SESTD1, ELOVL1, ANKRD24, SAT1,
TMC3, LSG1, CHRNB1, LURAP1, GLB1L3, CD247, CAMK2D, PRPF6, SLC5A10, GTF3C6, ZBTB7C, ETF1, SLC16A1, KRT80, CHMP2B, ZNF527, SYT16, YTHDC2, PTTG1, PON2, KBTBD7, RNF144A, REN, COX5B, FAM149A,
E2F4, KLF16, CAPN10, RMI2, CCM2, PNPLA7, PPTC7, RALB, RASA1, MRPS23, THAP11, DIAPH1, STPG3, DGCR6L, ZZZ3, TMSB15A, YY1AP1, CDKL3, VPS4B, LAMA3, RPS15A, CYB561D2, NDUFS8, COX7A2, PLEKHO2,
GPATCH11, ZNF12, DCTD, SPIN1, SMIM20, PLK2, ST3GAL5, MRE11, ZNF646, CRYBA2, NIT1, LRATD2, ATP1B3, WDR1, MRPS2, GRIN2A, DOC2A, PIK3R2, PSMB5, CRYBG1, RIMOC1, SLC52A2, FAM167B, POLR3H, PRKACB,
SSR4, FHAD1, LSM4, SLC36A1, CCDC18, ATP6V1E1, TRIM24, DLAT, POLR2C, IGF2BP3, ZNF320, MXI1, KNSTRN, EEFSEC, INPP5F, PRKAB2, NHP2, STX1B, CLBA1, MRTFA, TUFM, MPLKIP, DDHD2, TLCD2, TMEM94,
XRCC2, GRK3, AMPD2, ALG10B, LYSET, ABCF2, MAF, DDB1, RFTN1, PHOSPHO2, ZNF695, PRAME, AKIRIN1, AADAT, EP400P1, TLE3, KIN, TMEM40, CAST, CNTLN, ZCCHC4, ASNSD1, MINK1, SERPINH1, TNIP1,
WDR74, METTL21A, TMEM185A, CERK, NUMA1, MBIP, C2orf69, ZFAND2A, VCP, COX19, SLX9, SMARCAL1, GPR55, MED4, TWNK, MACIR, NLGN1, NPC2, ALDH1A2, FBLN2, MOK, PPP6C, OST4, HTR3A, SMNDC1,
BOD1L1, ARHGAP19, LTN1, VKORC1, ARHGAP23, TTYH1, SHFL, PPP4R2, IL17C, SFXN1, CRYBG3, ADRB1, GOLGA8B, ALDH3B2, CDR2, TAB3, HDDC3, MAPKAPK5, HBA1, UGT8, NPAT, RAX, ARHGAP1, ZNF432, ENO3,
ANKRD52, MICAL2, RHOT2, TYW1, WDR45, SCCPDH, DBN1, TXNDC12, TNFRSF10D, MIS18BP1, RPL26, POM121, RNASEH2C, MARF1, MFN2, MIPEP, CDAN1, CELF1, FASTKD4, MEGF10, STAMBP, ZNF544, MRPL33, SPOCK1, ZNF814,
KIF21A, WNK1, BRMS1, STMP1, ZNF407, TASP1, MATN4, ZNF710, SYN2, ANKRD13C-DT, MOSPD3, SLC39A9, TOMM6, TRBV7-3, TIMMDC1, DEDD, NME2, DMRTA2, TM9SF3, DCAF1, SELENOH, VIM, DNM2, CHEK2, GBA1,
SGO2, RTEL1-TNFRSF6B, NSD1, TRIM47, NUP155, CFAP299, GTF2H2C, TP53I11, SLC48A1, SERPINE1, PEX6, HSPA5, ZBTB26, SSBP1, COQ5, TM6SF2, CD164, MECP2, MON1B, PRMT2IP, NR4A3, VMA21, CAMK4, RRP15, MOB3B,
DCAF17, ACTA1, CKMT2, TRAPPC11, FERRY3, PURA, ATP2B2, ZNF596, CSNK2B, ERCC2, VPS36, ACAD10, LYPD5, BCR, MCM9, AFF1, FAM240B, SDK2, FLNB, WEE1, NR2C2AP, TENT2, CAMK2G, CMKLR2, NAT14,
RNF31, SNX27, UMAD1, USF3, STXBP3, ACYP1, ANKMY1, STEAP1, COMMD9, DNAJB1, ALG6, PLEKHG4, INTS15, STIMATE-MUSTN1, SIDT2, ASAP2, ZNF229, R3HCC1L, UBL7, LMTK3, CIB1, CCDC62, RAI14, NSMCE3, ARHGEF40,
YJU2, RARS1, USP32, C16orf89, PPP1R3C, PPP1R12C, SOS2, EEF1AKMT3, SNRNP27, TANGO6, SLC5A4, TAMM41, CENPA, SETD6, CAMLG, IRF8, NRIP1, IL12B, LRRC28, MLX, ALDH3B1, ROBO3, TOMM34, TMEM121, COX14,
ZNF169, PHACTR3, PIGG, HERC4, B3GAT3, ZNF585A, SPC24, RNF167, FNDC11, ICA1L, CCDC97, TNFRSF25, FRS2, SDC2, WIZ, GOLT1B, TMEM141, IL5, SRC, SLC38A6, RND3, FOSL1, RPS7, USP45, MFAP3L,
RTRAF, USP38, CLDN14, FLAD1, ACAN, FTSJ3, PHF8, SAPCD2, OIP5, CXCL2, ABHD14A, GSTCD, RNF141, APC, ANKRD11, ADPRM, ZBTB38, HDAC11, TTC12, ECI1, SPATA12, SPRY4, LEPROTL1, CEP55, GINS2,
PANK4, FBXW7, MYO5A, LDLRAD4, ZNF286A, EFTUD2, MED7, KATNIP, RNH1, RHOQ, NUTF2, ANKRD27, CSAD, RABGAP1, ANKAR, XBP1, MRNIP, ARB2A, CETN2, ERV3-1, DERL3, PRXL2C, PPP2R2C, CDC42EP4, GNL3,
SEL1L, PEX39, PIK3C2A, PRH1, NUDT3, MMRN2, SGMS1, TICAM2, RAB3D, GRB10, ZFP41, SNIP1, ANKEF1, MADD, SMAD5, DLK2, EXD3, LCMT1, ARMC9, ARF3, AP1AR, TSHZ2, COMMD1, TMEM203, S100A10,
CORO6, CFAP91, TCEANC, TREM2, TRIM16L, REC8, MRM3, CNOT12, TMEM165, PEX10, ZNF26, ZER1, DNLZ, ARMC5, ENTPD6, MYORG, RUNDC1, DNAJC2, CD320, SLC15A4, CPT1C, HDAC4, ITGA6, DHTKD1, SF3B5,
SHB, SARS1, VBP1, PNPLA6, TRERF1, DDX50, KLF15, PTPDC1, GLUL, AK3, HOMEZ, SLC13A4, SPG21, CNTD1, SCLY, GDF5, POLM, PRAM1, RUSC2, VCPIP1, APLP2, HSPA1A, TEX14, TRIM35, CCDC7,
ACTMAP, PARP11, CDCA7, TOM1, TAF7, TRIM11, ZNF696, CRY2, HPX, SNRNP48, EME2, VSNL1, MGST2, TFIP11, UBE2F, TECR, CTBP2, RPRD1A, TRMT2A, ZNF813, ALKBH6, PDIA6, TIPIN, MXD3, PIBF1,
SATL1, PSME3, WDR3, THAP6, DUS2, MAP1B, C12orf57, FAABTP, RABEP2, MZF1, CCDC157, KLHL23, RSBN1L, POLR2F, ZNF616, GATM, SERBP1, JARID2, PLAAT3, KCNB1, TFPT, GIGYF2, ELK1, GRN, SNU13,
TSG101, PSMD13, TAOK1, SNX30, CH25H, ALG8, SUCO, DPYSL2, NSMCE2, SGK3, PPM1B, ZNF84, LARP4, TFB1M, RPS17, WWP1, MGAT4B, TSN, GIT1, MAP4K1, OTUD6B, SMARCA5, TMEM120B, ATP8B3, SNAP29,
DYNLT2B, URM1, ISG20L2, UBAC1, C11orf71, RNASEK, H3-3A, SEPTIN2, DDX46, ERBB3, XRN2, STYXL1, SCAMP3, TMEM183A, ESM1, SEPTIN9, ROR1, PHETA1, ACADSB, CAPN1, AEBP2, SEC61G, FYRD1, SRRM5, FCHO2,
BSCL2, C5orf52, NMT1, FAM135A, RGS12, APBA3, SCAF1, C9, RAC3, MRPL54, UCP2, SMIM10L2B, NDC80, GUF1, TIMM13, AGAP5, PSME4, PHF23, ZDHHC12, LPCAT3, CSK, ZC3H4, RPL28, PREPL, CPLANE1,
FRRS1L, EOLA2, RFX2, SEMA6B, TRABD, WDR11, CFLAR, ABCD4, DCAF16, DNAJC12, BANF1, PEX3, ECI2, MAP2K6, ATP6V1E2, GABRG1, ATP6V1H, MCCC2, RPL27, DNAJC7, MORF4L2, IRX5, ASB7, ZNF226, TWF1,
GRIN2C, IAH1, FAM110D, PITPNB, AMDHD1, BTD, GEMIN6, PHPT1, TM9SF2, RAB2B, SRP14, REPS1, DHX15, TNNC2, TUBGCP2, RPS8, CD4, CBX3, ARNT2, SH3BP5, TULP2, SPAG9, MAPKAP1, SETD2, RUSC1,
TTC21A, BTAF1, RBM3, DUOX1, MAD2L1, SRRD, POLR2A, ATP6AP2, CLHC1, H2BC11, ACVRL1, ELAVL1, DOLPP1, PREX1, MARCHF7, ZNF559, BMPER, KCTD17, CSF3, AKR1E2, CEP85, FLNA, PHF6, C11orf91, ACSS2,
RRBP1, BACE1, BLVRB, TRMT10C, RNF123, ZNF517, USP36, DIXDC1, C7orf25, CFAP53, IQSEC3, SORT1, STAT3, DYNC1I1, TRAPPC10, SAMD8, MIMS1, KLHL9, CHN2, NEK10, ITGB5, ENY2, PPP4R3B, ASL, TEX10,
LIPT1, DMWD, FBXO22, MRPL10, ETFRF1, GLS, HOXA4, VIRMA, ACACA, NSD2, C19orf53, DEPDC4, GPANK1, BLOC1S2, CDK2AP2, SZT2, MAF1, USP27X, CHTF8, FAM241A, ACP4, MASP2, TCAF1, SLC61A1, ASCC1,
SCO1, WDR5B, RBSN, ANKRD36, RAB7A, TMEM220, CYTH1, PHF7, CHIC2, BBS2, HNRNPH1, TTC17, GGNBP2, DDA1, DCUN1D3, DLG5, SLFN11, TCTA, S100A5, LFNG, S100B, FANCB, SLC7A6, TIGD4, PIGF,
CNST, ANTKMT, FLOT1, HSP90AA1, CDKN1A, C6orf52, PPIC, DDI2, MTSS2, MYL11, GPATCH2L, ACY1, PIGT, ASXL1, CTTNBP2NL, TRIB1, APBB2, GOLM2, NUDT16, ARHGEF3, FBXO21, ZNF143, ZFHX2, ACP2, TARS1,
NAGS, LTBP2, MLF2, MUC4, SRSF7, HORMAD2, SEC14L1, TTLL3, TNFRSF9, AARSD1, MAGEF1, GULP1, ATP5F1E, CARMIL2, TP53TG5, ATG4C, TEX22, ABCC8, SIGLEC15, PTPN13, PSMD9, TBX6, MPHOSPH6, C6orf62, NAV2,
KLK4, CLDN7, ZNF319, NOCT, RTL8A, RPS16, UBR7, KBTBD8, PANK3, MRPL30, ZBTB7B, ATP5PB, NOP58, EMC4, GPRC5A, NFS1, IRF2BP2, KANK3, SH2D6, KIF20B, LRP10, FREM1, LDLRAP1, CES4A, RAET1G,
AP2B1, NREP, SLC25A25, SPIDR, USP22, DR1, SPIRE1, C21orf58, IMP3, MAD2L1BP, PSMA5, PLAUR, TTBK1, MAPKAPK2, PRMT9, SBF1, MPHOSPH10, PRDM11, B4GALT7, ACAP3, TRIO, RSPH14, INPP5D, AFG2A, CLNS1A,
PPRC1, TRMT112, ACD, MACF1, ERP29, SLC7A5, UBE3D, MMADHC, TRANK1, CDKN2C, HLA-DMB, FUNDC1, P2RY1, ATP6V1G2, MAP4K5, TFR2, TMEM161A, NUP50, CAMK2N2, FAM86C1P, RNFT2, KRT10, PGAP3, TVP23B, ZNF845,
LMAN2, OSTM1, ZNF823, ZNF461, UST, ASB16, AREL1, NUS1, ZFP37, LIMCH1, TMEM71, PLOD1, ERBIN, SP7, PLEKHB1, TYW5, HNRNPK, FBXL6, POLR2D, LMAN2L, RAB11B, SMC2, GATAD2B, RHNO1, WBP2,
RALGAPA1, COL16A1, MORF4L1, CCM2L, COL8A1, KAT8, YAP1, PEX1, MARCHF2, ODAD4, CC2D1A, LGR6, RBM22, THAP10, UTP25, TAOK2, PRICKLE4, RER1, ZNF251, TATDN3, NAIF1, NUP43, RNF44, PRR3, VEZT,
CSTF2, ZNF800, MED9, KLF7, MICOS10-NBL1, SLC25A53, RAB3IL1, USP6NL, ZGPAT, FRMD5, MAP1LC3B, ZNF572, WSCD1, FAM133B, TTC28, RETREG3, HERPUD2, TSPAN6, NTRK3, ZNF808, IFT172, SRSF9, RFX5, GOLIM4, SDHAF2,
RFC2, UBE2V1, ZNF701, DCTN1, ZNF766, TFAP4, ATG101, MRPL4, SMAP2, MPG, GIT2, AHSA1, EXOC1, PCSK2, SLFN5, KANSL1, SLC26A10P, CAPS2, EMSY, ARMH3, LRRIQ3, SCAP, MRPL46, SPAG16, CROT,
EOLA1, DDOST, EIF4G2, SRD5A1, ZNF134, TRIM68, NFIB, HEXA, HOXB13, DDX27, KBTBD2, YIPF4, HOOK1, NLRC3, SAMD13, SLC7A7, EVC2, HSD17B10, SEPTIN7, CACTIN, DVL1, COQ7, MATCAP2, ABRAXAS2, PAIP1,
ELFN2, POFUT2, C22orf42, GLRX3, PIGP, MANF, CNN3, COQ4, ANO5, KAT2A, GTF2I, ZMYM5, ZNF843, ZNF655, KIAA1586, GDAP1, KCNJ5-AS1, FABP3, PIGC, LRPPRC, LRRC42, CHKA, TMBIM1, PEPD, NUP98,
OGA, RUSF1, IER5L, ZKSCAN5, SMCR8, ACTN2, ZFX, APP, MGST3, DCBLD2, DGKD, PYM1, FBXW5, SCN5A, CAMSAP1, TNS3, PLEKHA8, DENND3, TMSB15B, CCDC150, IP6K3, CFP, SLC43A2, SLC2A4, ZNF721,
GRWD1, PDE4C, NPPA, DCAF5, SPSB3, C12orf76, TSNARE1, NAALADL1, RALA, DISC1, TGS1, UTP3, GAS2L1, DOCK2, IMPDH1, EXD1, OSBPL7, MTOR, NOP53, ZNF689, SIKE1, SNX3, EIF4H, LRRC8A, IDH3B,
CPNE3, GPR35, GET3, C16orf46, MYL12B, ADORA1, TMA7, NFXL1, ZNF235, DCHS2, CALHM3, GMPS, ITPK1, AP2S1, VARS1, RHOBTB3, TMEM222, HYI, CEBPZ, NBN, ENO1, PHC2, RECQL4, STARD10, TXN2,
PACS2, HOXB1, AHI1, TXNRD1, LETM1, METTL23, ST6GALNAC6, SMU1, DCUN1D4, SMTN, USP2, TSEN54, DLGAP2, JUP, TAF5L, ZNF174, SAXO5, FBXO33, CERS6, NYAP1, BRD3OS, TREX1, CPEB3, PLEKHH1, FAM174C,
GOT1, KCTD10, FPGS, PIK3R6, CCDC174, FAM78A, EAF2, ZHX1, LIN7A, MRAS, ZSWIM9, DNAJC10, PTGER4, COG1, RAD52, UMPS, NDE1, WSB1, LAMC1, ETV1, GPR158, ITIH4, ANKLE2, POU3F2, CFAP57,
TCOF1, ATP6V0A2, SMARCA4, ITGA5, TLCD5, RAB5A, PHRF1, NEDD4L, ZGRF1, METTL2A, UBE2E1, ARPC2, TXNL4B, NFYB, SFR1, ARHGAP5, GSAP, EEF1AKMT4, BUB3, PSIP1, NPC1, DNAJB2, HERC2, CNGA4, TPRG1L,
RPL18A, ERICH1, ADGRL1, RPL15, ZBTB49, F12, CA13, STK11IP, RBAK, USP24, BRCA1, VMP1, EEF1D, CA7, ANAPC16, EIF2B4, SPOUT1, TBC1D15, HELQ, SNAP47, RAB27B, KDM5B, ACVR1B, ICE2, OR9G4,
ARHGAP28, RAB39A, MITD1, HELLS, ESRRA, SNRPC, MAP4K3, EIF5A2, PDS5A, TMEM135, ATAD5, CLDN24, HERC3, HUS1, AGTR1, ZNF177, ANKRD42, VILL, BABAM1, PSMB2, NPAS2, KMT2A, AGPAT4, WNT10A, FAF2,
FUCA1, TRAF4, MST1, DLST, RPS6KA2, HNRNPR, SLC25A23, YIF1A, DNAJB13, H2AZ2, LIG4, CCDC102B, ADAMTS10, HOXD8, SLC39A10, HJURP, NKX3-2, ADCY6, HMOX1, OXNAD1, LSP1, KLF14, PARP4, MYADM, PFKM,
MAP1LC3B2, ZNF778, BRAT1, NCR3LG1, PEX13, HEY1, CABP4, SPTLC1, DNTTIP2, SRP9, ATP1A3, PLD1, CTCF, DUS3L, PSMD3, RNGTT, COPG1, BCL2L1, COPB2, GTF2E2, SLC6A2, DDX6, NUDT7, ISG20, PLCD1,
MRM2, MED29, GPS1, ABLIM1, SARS2, SPTY2D1, DSCC1, DGUOK, SENP7, TMEM64, KIAA0930, LSM8, RPL6, BROX, IGBP1, CZIB, HMGN2, RPS6KC1, DOP1A, TRBV6-7, TMEM60, POLR3B, NOM1, MIB1, DHX16,
DSTYK, DDIT3, TUBG1, TRIAP1, DQX1, FUOM, ANKRD18B, TIFAB, VAC14, TMEM69, TINF2, GPR21, PRKX, H3C1, ZP1, FXR2, MAX, PGA3, IK, JRKL, TRIM33, ARL3, TMEM168, APPBP2, POT1,
HYCC2, FKBP15, ZNF860, RNF2, TMEM44, ATXN7L1, GDF15, FAM186B, TCF19, TCF25, RIN2, GLT8D1, ZMPSTE24, SPRY2, ZNF335, HIBADH, CCDC88C, DDX49, GPATCH2, EIF2B5, NHSL2, SCG2, MYD88, TRIM69, DPP8,
FBXO28, AUP1, SLIT2, TNNI3K, PSENEN, QSER1, RBM6, ZNF497, DPY19L3, RBM45, HLTF, THAP9, PTBP1, DMPK, SF3A1, DBI, PCNX1, CPSF1, ZNF830, CENPL, JOSD1, TSPOAP1, NF1, NEK6, BEST3,
BAZ2B, DPAGT1, GOSR2, AP4B1, HARS2, DSTN, PTRH2, POLR1E, TSNAXIP1, ACSL4, MMS19, ALKAL2, HSPA1L, AKAP5, SOCS2, TNFSF4, AAMP, AIG1, ROMO1, HSD11B1L, RPS6KA5, XXYLT1, USP48, ADGRE3, MTX2,
PSD4, PSCA, GSDMD, TIPE1, UBE2D3, RNF111, FAP, BAIAP3, PCNX2, CMTM7, BRPF3, ORC5, CTBP1, CHRAC1, MTMR10, ERCC6, AAAS, ZBTB34, FBXL8, RABL3, C9orf85, SURF1, FBXL14, HASPIN, CCNE2,
GNAI2, HCN3, QTRT1, RPS20, THTPA, ZNF184, RNF216, C10orf105, SLTM, SEMA4C, SNAP25, MAPK12, TP53INP1, SUN3, SLC25A4, STPG1, CFAP119, ZNF181, STAG1, COPS7A, OXSR1, SHC4, ACCS, PDK2, POLR2M,
VPS29, NDUFS3, SPESP1, GEMIN2, CIDEC, CPSF2, CD8A, RFX1, PSMG4, ZNF398, TENM4, RFNG, SNRNP70, SLC4A3, POLDIP2, SIL1, PLA2G6, MTRF1, FAM117B, ATIC, ZNF669, SLC22A17, RPH3AL, ZFYVE26, ILK,
RUVBL2, PLEKHM1, IL32, COA3, CLDN6, BCAR3, ETNPPL, PDZD2, RPL30, IL17RE, ARL13A, CORO1C, ATR, APOM, LINC02881, RINL, PLA2G15, ABCC9, CNOT6L, ARFRP1, NAXE, MYL5, TP53, CPS1, TBX15,
CHMP1A, CCNT1, ORC6, VPS11, IFI16, L3MBTL1, FKBP2, TATDN1, OSBPL10, RGL1, DRC1, ACTG1, ARHGAP31, CISH, COL24A1, FUT8, HNRNPU, CCDC30, RBM12B, PCGF6, PRR29, ZNF92, SHANK1, EP300, CSNK1G2,
COQ3, FHL2, MAP3K4, SWT1, RUFY4, BCL7A, POGK, POLDIP3, KATNA1, ARL1, TRMT1, RAB11FIP5, TCL1A, TMEM268, CMSS1, LINGO1, EIF2B1, DRC10, GLI4, PRKCI, ZNF225, MRPS18A, GDPD3, ZNF232, DNAAF19,
PTGES3L, ARRDC1, VTI1B, CHAF1A, CCDC125, NSUN5, EXTL3, SLC25A29, ENO4, C14orf93, COX6C, TARS2, MYOD1, GCN1, DBR1, TLK1, VPS35L, POLR1C, INF2, TYK2, LRRC49, ZNF316, TAF4, DHRS4L2, MAP4,
JMJD7, HPS5, EIF3I, ANKRD17, RAB2A, IL17RA, CDH2, PLAGL1, ZFP57, SERINC3, ERCC5, FAT2, ARHGEF39, TAX1BP1, ERGIC3, ANO2, THAP1, KTI12, CLIC1, PARD6B, ZNF227, HEATR4, SKIC8, MEGF8, STRBP,
KANSL1L, CIMIP6, BBX, TTC32, DCK, RNF130, CCDC195, GNAT1, TRAPPC14, TLN1, ZNF836, SPAAR, TSLIG3B, ZNF214, PRC1, SPATA2L, GTPBP10, PRKCD, SPIRE2, ZFYVE27, MACO1, CDKN1B, LOC400499, NGRN, KLF10,
MCRS1, GTF2A2, TBXAS1, CATSPERD, PRMT7, KIF6, EIF3H, CSNK2A1, PDGFB, MORC2, STK40, ONECUT1, PTPRE, TLE6, ERG, CEP250, AGPAT2, PARK7, RFX3, NFKBIZ, SPATA24, TMED8, EIF4G3, ZAR1L, TRADD,
FADS2, ZFAND2B, PFKFB4, PRMT3, SNCG, ABCB9, HMGXB3, SLC35D4, NEUROD4, SPATA7, ERICH6, COL19A1, NFKBIL1, CCDC138, TUBB4B, NDRG4, SIRPB2, PARP2, ARHGEF2, AAGAB, PKN1, SIK2, CCAR1, SETD1A, ANKRD13B,
ESYT1, PJA1, RUNX3, LRSAM1, CNOT10, CTNNBIP1, ABCG4, ACSF3, CYBC1, AP1G1, SNCA, ATAT1, CRIPT, NPAS3, NTHL1, ETV4, TAF13, NSUN6, TACC1, RFC4, PARS2, ZNF256, VRTN, ECHDC1, STX11,
MRPL52, CTIF, SPIN3, WDR82, GJB5, PWWP2A, GM2A, IGHMBP2, SLC20A2, USP20, NOA1, MYO15A, HDAC1, ZNF391, CCAR2, UQCRQ, SRM, ADRM1, NQO1, MINDY3, GRAMD1B, AK6, ZNF24, JUN, WRAP53,
RASAL2, RWDD4, CSF1, MLEC, VSIR, GPI, KMT5C, DOCK5, EXOC4, NABP2, SLC27A5, PRR13, CDC42BPB, TSPAN14, EBPL, RABGAP1L, NME3, HOXA5, ELMO2, ANXA11, DESI1, SLC43A1, LIN52, CCDC117, DAO,
CREM, CEP72, HSPBP1, FMNL1, SAR1A, VCF2, STIL, KMT5B, TMX1, MTHFD2L, RECQL5, AMN1, PPP5C, DNAJB4, BIVM, TNNT3, RTL8C, ZSCAN32, RPS19BP1, STARD6, TVP23C, FAM218A, PYGO2, PPP3R1, SLC25A15,
VAT1, MRPL16, ST7L, C11orf96, DDIT4, ERCC8, POLD4, COPS6, RIOK3, ITPA, ANP32A, HAT1, SNAPC5, AKR1B1, PHTF2, HIKESHI, ZNF568, SMIM10L1, ENKUR, PSME3IP1, FOXG1, ACSL6, PLAA, NR3C1, FLVCR2,
FBXO46, C22orf46P, MBD1, FUT6, CCDC6, ARIH1, SEC22C, TYROBP, HOMER2, DLGAP4, PGM2, SLC8B1, HSPA2, ZNF20, ZNF611, HOXA1, ZNF594, RFC3, CFDP1, CINP, NDUFA5, POM121C, PLCG2, CNOT8, ABHD2,
RBPJL, DYRK1A, RPL21, SCNN1B, TMEM51, CYLD, ATF7-NPFF, ZC3H6, SNRPG, TCF7L1, PLGRKT, ZFYVE28, SSH2, GASK1B, NEDD4, HMGN3, MLPH, RNF168, ACAA1, PSMD4, NUDT1, GUSB, CDK1, RPS10-NUDT3, PEMT
